# Thoracoabdominal wall defect

Organism: Homo sapiens
Source: Human Phenotype Ontology gene annotations

Failure of the chest and abdominal wall to close, which is likely caused by the failure of the ventral wall to close during week 4 of development.

Genes with this phenotype in their diseases (1):
- FLNA (filamin A): Melnick-Needles syndrome (OMIM:309350, 1/1)

Identifier: HP:0100656
Synonyms: Thoracoabdominal schisis
Parent terms: is a Abnormal thorax morphology; is a Abdominal wall defect
